Positive Mycobacterium avium sputum culture
Homo sapiens, Human Phenotype Ontology gene annotations

Growth of mycobacterium avium in a sputum culture.

Identifier: HP:0430108
Parent terms: is a Sputum infectious agent

Genes with this phenotype in their diseases (1):
- IRF1 (interferon regulatory factor 1): immunodeficiency 117 (OMIM:620668, 1/1)
